Rabies virus vnukovo-32: curated Gene Ontology annotations
Source: UniProt-GOA
Evidence codes: ISS sequence or structural similarity

viral membrane (cellular component, GO:0036338)
- G (Glycoprotein): located in, ISS

entry receptor-mediated virion attachment to host cell (biological process, GO:0098670)
- G: involved in, ISS

fusion of virus membrane with host endosome membrane (biological process, GO:0039654)
- G: involved in, ISS
